PMC9380745-supp 079277.122 Supplemental Table 2.xlsx-DGE UP With AS-target Id
Homo sapiens, Enrichr library Rummagene signatures

Study: PMC9380745
Set type: gene sets mined from supplementary tables of open-access papers
Resource: https://rummagene.com/

Labelled up (77):
- ACTA2 (actin alpha 2, smooth muscle)
- ADH5 (alcohol dehydrogenase 5 (class III), chi polypeptide)
- ALDH2 (aldehyde dehydrogenase 2 family member)
- AMH (anti-Mullerian hormone)
- ARF3 (ARF GTPase 3)
- BIN1 (bridging integrator 1)
- BNIP3L (BCL2 interacting protein 3 like)
- BZW1 (basic leucine zipper and W2 domains 1)
- CALM1 (calmodulin 1)
- CDK4 (cyclin dependent kinase 4)
- CNPY4 (canopy FGF signaling regulator 4)
- COX20 (cytochrome c oxidase assembly factor COX20)
- COX7A2 (cytochrome c oxidase subunit 7A2)
- COX7A2P2 (cytochrome c oxidase subunit 7A2 pseudogene 2)
- CTDSP1 (CTD small phosphatase 1)
- CTNNBIP1 (catenin beta interacting protein 1)
- CYB5B (cytochrome b5 type B)
- DDAH2 (DDAH family member 2, ADMA-independent)
- DPH3 (diphthamide biosynthesis 3)
- DPH3P1 (diphthamide biosynthesis 3 pseudogene 1)
- EMP3 (epithelial membrane protein 3 (MAM blood group))
- FAM114A1 (family with sequence similarity 114 member A1)
- FSTL3 (follistatin like 3)
- GGCX (gamma-glutamyl carboxylase)
- GOLGA2 (golgin A2)
- GRIK2 (glutamate ionotropic receptor kainate type subunit 2)
- GSN (gelsolin)
- HLX (H2.0 like homeobox)
- ICMT (isoprenylcysteine carboxyl methyltransferase)
- IL17RA (interleukin 17 receptor A)
- KDELR3 (KDEL endoplasmic reticulum protein retention receptor 3)
- KLHL42 (kelch like family member 42)
- LAMP2 (lysosome associated membrane protein 2)
- MAGED2 (MAGE family member D2)
- MON1B (MON1 vesicular trafficking associated B)
- MORN1 (MORN repeat containing 1)
- MRPL51 (mitochondrial ribosomal protein L51)
- MYL12A (myosin light chain 12A)
- MYL12B (myosin light chain 12B)
- NDUFB6 (NADH:ubiquinone oxidoreductase subunit B6)
- NNMT (nicotinamide N-methyltransferase)
- NOMO1 (NODAL modulator 1)
- NOMO2 (NODAL modulator 2)
- NOMO3 (NODAL modulator 3)
- NREP (neuronal regeneration related protein)
- NT5E (5'-nucleotidase ecto)
- NUDT21 (nudix hydrolase 21)
- OLFM1 (olfactomedin 1)
- OS9 (OS9 endoplasmic reticulum lectin)
- PARK7 (Parkinsonism associated deglycase)
- PCSK1 (proprotein convertase subtilisin/kexin type 1)
- PLD3 (phospholipase D family member 3)
- POLH (DNA polymerase eta)
- PPT2 (palmitoyl-protein thioesterase 2)
- PRSS21 (serine protease 21)
- PSAP (prosaposin)
- PSMD2 (proteasome 26S subunit ubiquitin receptor, non-ATPase 2)
- PVR (PVR cell adhesion molecule)
- REEP3 (receptor accessory protein 3)
- S100A10 (S100 calcium binding protein A10)
- S100A13 (S100 calcium binding protein A13)
- S100A16 (S100 calcium binding protein A16)
- S100A2 (S100 calcium binding protein A2)
- S100A4 (S100 calcium binding protein A4)
- SARAF (store-operated calcium entry associated regulatory factor)
- SKP1 (S-phase kinase associated protein 1)
- SLC12A4 (solute carrier family 12 member 4)
- SNAP29 (synaptosome associated protein 29)
- SPSB1 (splA/ryanodine receptor domain and SOCS box containing 1)
- TCEAL9 (transcription elongation factor A like 9)
- TEAD1 (TEA domain transcription factor 1)
- TMEM59 (transmembrane protein 59)
- TST (thiosulfate sulfurtransferase)
- UQCRQ (ubiquinol-cytochrome c reductase complex III subunit VII)
- VANGL1 (VANGL planar cell polarity protein 1)
- VIM (vimentin)
- YWHAZ (tyrosine 3-monooxygenase/tryptophan 5-monooxygenase activation protein zeta)
